positive regulation of long-chain fatty acid import across plasma membrane
Homo sapiens, Gene Ontology annotations

Any process that increases the rate, frequency or extent of plasma membrane long-chain fatty acid transport. Plasma membrane long-chain fatty acid transport is the directed movement of long-chain fatty acids across the plasma membrane. A long-chain fatty acid has an aliphatic tail containing 13 to 22 carbons.

Identifier: GO:0010747
Synonyms: positive regulation of plasma membrane long-chain fatty acid transport
Parent terms: is a regulation of long-chain fatty acid import across plasma membrane; is a positive regulation of transmembrane transport; is a positive regulation of long-chain fatty acid import into cell
Regulates: positively regulates long-chain fatty acid import across plasma membrane
Aspect: biological process
Evidence codes: IBA biological aspect of ancestor; IEA electronic annotation; ISS sequence or structural similarity

Genes annotated directly (2):
- ACSL5 (acyl-CoA synthetase long chain family member 5): involved in, IBA
- ACSL1 (acyl-CoA synthetase long chain family member 1): involved in, IEA; ISS (has input oleate) PMID:24503477
